Organism: Homo sapiens
Source: MSigDB 2026.2.Hs, GO biological process

Members (5):
UGT3A2, F7, OXT, CYP1A1, MMP14

Gene list: GOBP_RESPONSE_TO_GENISTEIN
response to genistein
Exact source: GO:0033595
